Organism: Danio rerio
Source: Gene Ontology annotations
Aspect: biological process
Evidence codes: IBA biological aspect of ancestor; ISS sequence or structural similarity

Genes annotated directly (3):
- dkc1 (dyskerin pseudouridine synthase 1): involved in, IBA
- nhp2 (NHP2 ribonucleoprotein homolog (yeast)): involved in, ISS; IBA
- nop10 (NOP10 ribonucleoprotein homolog (yeast)): involved in, IBA

Further genes annotated to more specific terms (4):
- gar1 (GAR1 ribonucleoprotein)
- rpusd1 (RNA pseudouridine synthase domain containing 1)
- rpusd2 (RNA pseudouridine synthase domain containing 2)
- rpusd4 (RNA pseudouridine synthase D4)

GO term: rRNA pseudouridine synthesis
The intramolecular conversion of uridine to pseudouridine in an rRNA molecule.
Identifier: GO:0031118
Parent terms: is a rRNA modification; is a pseudouridine synthesis
Child terms with annotated genes: snoRNA guided rRNA pseudouridine synthesis (1); enzyme-directed rRNA pseudouridine synthesis (3)
